Set: Cancer Stem cell:Bladder
Species: Homo sapiens
Database: Enrichr library CellMarker Augmented 2021
Set type: marker genes of a cell type
Resource: http://biocc.hrbmu.edu.cn/CellMarker/

Genes (10):
POU5F1 PROM1 CD47 MUC1 CD24 CD44 ALDH1A1 KRT5 SOX2 KRT20
